toxin metabolic process
Sus scrofa, Gene Ontology annotations

The chemical reactions and pathways involving a toxin, a poisonous compound (typically a protein) that is produced by cells or organisms and that can cause disease when introduced into the body or tissues of an organism.

Identifier: GO:0009404
Synonyms: toxin metabolism
Parent terms: is a secondary metabolic process
Child terms with annotated genes: toxin biosynthetic process (1); toxin catabolic process (1); mycotoxin metabolic process (1)
Aspect: biological process
Evidence codes: IBA biological aspect of ancestor; IDA direct assay; IEA electronic annotation

Genes annotated directly (6):
- FMO1 (flavin containing dimethylaniline monoxygenase 1): involved in, IDA PMID:15144220; IEA
- HEMK2 (HemK methyltransferase 2, ETF1 glutamine and histone H4 lysine): involved in, IEA
- CYP1A2 (cytochrome P450 family 1 subfamily A member 2): involved in, IBA
- ARL1 (ADP ribosylation factor like GTPase 1): involved in, IEA
- CYP1B1 (cytochrome P450 family 1 subfamily B member 1): involved in, IBA
- FMO2 (flavin containing dimethylaniline monoxygenase 2): involved in, IEA

Further genes annotated to more specific terms (2):
AKR7A2, CYP2W1
